# CDC40 HepG2

Organism: Homo sapiens
Source: ENCODE eCLIP, as collected in the RBP Gene Set Collection v1.0
Content: genes whose RNA carries reproducible eCLIP peaks of the protein in the named cell line

Bound RNAs (494):
SETD5, RPS7, ZNF512B, BOK, MZF1-AS1, SH2B1, MTA1, NACC1, RRM2, SPTBN1, ZXDC, CNKSR3, PCNT, RAN, CREB1, RTEL1-TNFRSF6B, LZTS2, BSG, HNRNPDL, TAF4, NINL, HDAC5, HEXD, TBC1D22A, IP6K2,
GALM, HPCAL1, RAB11FIP3, RUSF1, PEPD, SRRM2, CHID1, C3, GREB1, SP5, SLC22A31, GPT2, SLC16A3, EGFR, ERF, CHST13, PRKDC, TRAF4, TRIM25, EIF3B, RBM5, CFLAR, FNBP4, ASPSCR1, CBX4,
TCEA3, EPHA2, ITPR2, RILPL1, BRD8, PTBP1, PTPN12, AOPEP, RXRA, TBC1D14, SLC13A5, POLR3E, AKT1, HDLBP, ABCC6, CREBZF, NFKBIZ, CHASERR, ARHGEF10L, SERGEF, TRIB3, TAFA5, PCED1A, RING1, C2orf72,
XBP1, PTPRK, SLC7A5, SLC38A10, F7, SIN3A, KDM4B, FDPS, TAF1D, USP7, DAZAP1, HNRNPU, PABPN1, HP1BP3, AHNAK, MBNL2, NDUFAB1, IL32, HNF1A-AS1, FLNB, PANK2, WDR27, PPIA, UICLM, NAP1L4,
RNASET2, NEDD4L, RRBP1, XXYLT1, MAD1L1, GSPT1, NT5C2, ANXA6, AXIN2, TOM1, H1-10-AS1, BMP4, NUP210, TSPAN4, CTIF, WDR73, CEP170B, SPTAN1, TBCK, SNORD19, MGRN1, IER3, CARHSP1, JMJD6, SYNCRIP,
PLEC, MON2, NUCLEOLIN, UNKL, EIF4G2, TPD52L2, WWP1, ARAP1, PFKL, SLCO4A1, FGFR4, SLC19A1, SLC6A8, CLEC16A, RBCK1, CNNM4, UCKL1, SPATS2L, CCDC57, DDX1, BLACAT1, SLC26A6, JMJD1C, ARHGEF40, DUSP9,
RPS6, BRD2, ANKRD18A, GPR35, LRMDA, ACIN1, PTPRN2, MST1P2, MED16, HNRNPC, PRPF19, GET4, DDX42, SRSF4, ERBB3, GMDS-DT, PLXNB1, SLC7A1, ANKRD11, PTP4A3, SLC35H1, ENC1, GRTP1, FMNL2, TRPC4AP,
CYP27A1, ITGB1BP1, SEPTIN9, CSNK1E, DNMT3A, TRIM24, GDPD5, RAB17, ABCA11P, DDX5, OAZ1, HNRNPF, DOCK1, TCF25, BHMT2, DDX17, PISD, ROCK2, PIAS4, GNL3, PSAT1, GRAMD1A, PLCXD1, FADS2, CTNNB1,
IGF2BP3, TNS3, PCF11, SS18L1, ZFHX3, COL9A3, ZMYND8, AHCY, SLC39A14, NHERF1, TMEM141, VAV2, ANKRD52, CAMSAP3, CHD4, SLC12A7, IP6K1, SENP3-EIF4A1, TBC1D16, BCAR1, DYNLL2, MSI2, PHPT1, AGAP1, ARFGAP1,
RNU6-32P, ATG4B, COL18A1, EXOC3L4, THAP4, CCNYL1, ARFRP1, NAP1L1, SNHG14, RBM12, RBL2, RNU6-9, SH3PXD2A, AFDN, SHANK2, TTC38, SKIC2, SLC2A9, VEGFA, MATCAP1, XRCC5, INSIG2, GPS1, NOL4L, MTCL2,
NOTUM, RANBP1, NEMF, ZNF331, NDRG2, ESRRA, AKR1A1, SHANK3, PDE9A, TGIF2, CASD1, RFC1, RPL3, SNHG1, TBX2-AS1, LRP5, RNU2-36P, SHC2, SRC, CTSA, MARCHF7, OXA1L, MIR6769A, GAPDH, SH3BP4,
BAG6, GNG4, SELENOO, TNFSF14, ARPC2, WDR82, APP, U2AF2, ZNF444, LINC00511, PEDS1-UBE2V1, PCSK6, PLXNB2, SSUH2, FLNA, HNF4A, COL27A1, ASAP2, CD99, GRK5, MAEA, ATF7IP2, RPL41, HNRNPM, MTSS1,
FBXO31, HAGLR, CEP192, MYC, RPL9, FOXRED1, NKD1, POFUT3, NUCKS1, VIL1, RPL35A, TRRAP, EEF1D, PEG3, MBNL3, ALG12, NAPA, NEAT1, HNRNPH3, SLC17A9, TPTEP2-CSNK1E, CHPT1, AGRN, ZNF721, PPP4C,
GPI, UBAP2L, DVL1, LRRC27, HNRNPA3, ZNF692, NAT9, TTF1, DEAF1, EIF4A1, SLC25A39, DYNC1H1, HNF1A, RPL13A, COQ8A, TMC6, ASGR2, ARHGAP5, LINC00106, FUS, HAPSTR1, MACROD1, ARMH4, SLC5A6, SRSF2,
CHTF18, TRIP12, PAK2, AFTPH, C20orf204, TCF3, CCNL2, PSMC5, MLXIPL, PSMA3-AS1, PFKFB4, SRSF3, NREP, ATXN1, LRP1, ANPEP, HNRNPH1, HUWE1, GAS5, LUC7L, ATP2A1, LASP1, DHRS3, MGAT5, TBC1D8,
CHD6, DIP2C, TARDBP, SLC66A2, PGK1, SMG1, INS-IGF2, WNK2, MAT2A, DSP, SERPINF1, SCARA3, MTG2, CNOT1, FOXK2, XPO1, HSPA1A, KIFC1, DUXAP9, SMAD3-DT, CTDSP1, TEX22, CPNE1, CMIP, SUN1,
CYP4V2, UXS1, ANKMY1, UBE2V1, C19orf48P, GBF1, RTEL1, CLMN, SLC12A4, GNAS, FOXP4, LINC02166, NXN, SNRNP70, NEU4, SMAD2, NECAB3, KDM3A, EFNA1, SF3B3, DDIT4, MTSS2, KMT2D, IGF2, RABGGTB,
TTYH3, MRPL12, PPP1R8, ADGRD1, TOX4, SARDH, SKI, ARID3A, LRCH1, ABCC2, TMEM181, SLC22A7, CCDC183, PRRC2C, FBXO38, BCL2L2-PABPN1, FGFR3, WDR77, ARHGEF16, SF3B1, ZFPM1, TNRC18, CRIM1, CDK6, CD99P1,
SYNJ2, RPH3AL, ING5, MGST2, ABHD17A, HMGCR, WDR6, LMAN2, LAMA5, ZBTB7A, CTBP1, DIDO1, ARL5A, MDM2, PHAF1, PRPF8, GDF7, TRMU, NPM1, HTT, LEMD1, LENG8, ZIM2, SEMA4G, FTCD,
APOB, GMDS, ERMARD, FASTKD2, DLGAP4, NPAS2, RPTOR, RALGAPB, U2SURP, NCOR2, MNMIP1, NACC2, HSP90AB1, AGPAT3, ASGR1, ASS1, DKC1, EIF4G1, SLC5A9
